G protein-coupled UDP receptor activity
Rattus norvegicus, Gene Ontology annotations

Combining with a nucleotide and transmitting the signal to a heterotrimeric G-protein complex to initiate a change in cell activity, activated by UDP.

Identifier: GO:0045029
Parent terms: is a G protein-coupled pyrimidinergic nucleotide receptor activity
Aspect: molecular function
Evidence codes: IBA biological aspect of ancestor; ISO sequence orthology

Genes annotated directly (1):
- P2ry6 (pyrimidinergic receptor P2Y6): enables, IBA; ISO
